# ICX5609211

Organism: Homo sapiens
Source: Probes & Drugs

Targets (26):
- PIM1 (Pim-1 proto-oncogene, serine/threonine kinase): biochemical pActivity 4.6
- EGFR (epidermal growth factor receptor): biochemical pActivity 6.78; cellular pActivity 6.46
- DAPK3 (death associated protein kinase 3): biochemical pActivity 4.2
- CSNK1A1 (casein kinase 1 alpha 1): biochemical pActivity 5.5
- DYRK1A (dual specificity tyrosine phosphorylation regulated kinase 1A): biochemical pActivity 4.5
- ABL1 (ABL proto-oncogene 1, non-receptor tyrosine kinase): biochemical pActivity 4.4
- PIM2 (Pim-2 proto-oncogene, serine/threonine kinase): biochemical pActivity 5.8
- PRKACA (protein kinase cAMP-activated catalytic subunit alpha): biochemical pActivity 4.4
- ROCK1 (Rho associated coiled-coil containing protein kinase 1): biochemical pActivity 4.5
- RPS6KA3 (ribosomal protein S6 kinase A3): biochemical pActivity 4.1
- PIM3 (Pim-3 proto-oncogene, serine/threonine kinase): biochemical pActivity 4.7
- TYRO3 (TYRO3 protein tyrosine kinase): biochemical pActivity 4.6
- MAP4K2 (mitogen-activated protein kinase kinase kinase kinase 2): biochemical pActivity 4.3
- MAP4K4 (mitogen-activated protein kinase kinase kinase kinase 4): biochemical pActivity 4.4
- DYRK1B (dual specificity tyrosine phosphorylation regulated kinase 1B): biochemical pActivity 4.8
- AURKB (aurora kinase B): biochemical pActivity 4.6
- LIMK1 (LIM domain kinase 1): biochemical pActivity 4.6
- ERBB2 (erb-b2 receptor tyrosine kinase 2): biochemical pActivity 5.3
- MAPK14 (mitogen-activated protein kinase 14): biochemical pActivity 4.1
- LRRK2 (leucine rich repeat kinase 2): biochemical pActivity 4.7
- ACVR1 (activin A receptor type 1): biochemical pActivity 4.3
- MAPK8 (mitogen-activated protein kinase 8): biochemical pActivity 4.2
- CLK4 (CDC like kinase 4): biochemical pActivity 6.0
- MAP2K1 (mitogen-activated protein kinase kinase 1): biochemical pActivity 4.2
- ABCG2 (ATP binding cassette subfamily G member 2 (JR blood group)): cellular pActivity 4.97
- LTK (leukocyte receptor tyrosine kinase): biochemical pActivity 4.9
